Organism: Xenopus tropicalis
Source: Alliance of Genome Resources disease annotations
Evidence codes: IEA electronic annotation

Associated genes (1):
- kics2 (chromosome 12 open reading frame 66KICSTOR subunit 2): implicated via orthology, IEA based on KICS2 (Hsa)

Disease: autosomal recessive intellectual developmental disorder 83
An autosomal recessive intellectual developmental disorder characterized by global developmental delay with mildly delayed walking (by a few years), mild to moderate intellectual disability, and poor or absent speech that has material basis in homozygous or compound heterozygous mutation in the KICS2 gene on chromosome 12q14.
Identifier: DOID:0061114
Synonyms: MRT83
Parent terms: is a autosomal recessive intellectual developmental disorder
